Factor: ceh-39 (Homeobox protein ceh-39)
Organism: Caenorhabditis elegans
Source: ChIP-Atlas target genes
Method: ChIP-seq peaks within 1 kb of the transcription start site, averaged over public experiments; at most 1,000 genes are listed

Genes ranked by mean peak score (1000):
frm-5.2 C26H9A.3 ash-2 nosr-1 mek-5 C37A2.8 Y80D4G.2 rps-20 ekl-4 rpl-3 madd-3 Y105E8A.14 T26A8.4 pdtf-1 iff-2 F54C9.14 C55C3.8 F07H5.13 cdc-48.1 K04G2.10 rab-14 nipi-3 nop-1 nono-1 his-68
his-67 alg-5 fbxb-107 fbxb-106 F29A7.8 ZK1053.2 set-10 tasp-1 rnf-113 K01G5.10 Y62E10A.3 C15C6.3 sec-61.G F32D8.7 F32D8.13 K08D8.6 K08D8.1 rpl-18A cyc-2.1 Y17G9B.5 trf-2 F39E9.14 rps-28 Y41D4B.4 K04C1.2
rpl-35 clec-9 C06A1.7 C06A1.6 F33H2.8 cox-5A ZK643.5 ZK643.2 gldi-8 rpl-37A bop-1 F44E5.4 spk-1 rheb-1 B0464.9 top-2 npp-3 ska-3 rps-12 tos-1 ntl-2.1 F58D5.5 set-16 drr-2 alg-2
his-66 his-65 his-58 his-57 his-47 cyp-31A2 zfp-3 rfc-4 eef-1A.1 rnp-6 rde-10 rps-19 hsr-9 spcs-3 K12H4.5 lgc-26 snr-2 W08E3.4 puf-9 atat-2 Y57G11C.8 lin-36 rps-16 mut-15 fib-1
C53C11.4 swp-1 rpl-23 josd-1 rpl-15 K11H12.8 K11H12.1 rpl-41.2 rpl-41.1 gnrr-1 cbp-1 duxl-1 ZC204.14 Y51B9A.5 nxf-1 C15H11.11 prp-8 bath-42 set-21 rpl-7A C33E10.1 serp-1.1 rps-3A ifet-1 hsp-3
C15H9.5 Y39B6A.43 F16B12.6 swsn-3 C02B8.6 nra-2 lin-53 zyg-1 sam-4 ddl-1 F59E12.17 pir-2 tba-2 C47B2.2 malt-1 ceh-38 attf-2 F09G2.2 Y57G11C.1130 K12H4.6 K12H4.3 rpl-12 lin-54 ubc-9 F29B9.7
F29B9.5 sre-47 eef-1A.2 lin-7 Y54G11A.9 Y54G11A.17 elof-1 cec-4 clc-23 pqn-70 wwp-1 icd-2 ubql-1 pdi-3 zwl-1 dot-1.1 bra-1 his-32 his-31 ZK1248.17 H41C03.3 epn-1 cyn-8 mig-5 cct-1
epc-1 Y111B2A.12 attf-5 cox-6B nduc-2 Y71H2AM.20 F08G2.5 gclm-1 ndc-80 col-2 lin-13 egg-5 cnk-1 hsp-1 clec-196 fbxa-75 rsp-8 hrpa-1 hrpr-1 wapl-1 htz-1 hsp-90 C47E8.4 C47E8.11 tra-3
dld-1 Y62H9A.7 nspg-9 ife-2 his-50 his-49 his-28 his-27 K06C4.1 F07B7.8 snr-4 egas-1 rpl-22 ify-1 srt-28 C24B9.3 rpl-11.2 tub-2 Y71G12A.5 F33H2.3 rps-23 dpm-3 mog-4 fipr-17 Y48A6B.3
rbm-25 W04D2.4 T28H10.1 rps-15A polh-1 F53A3.7 unc-84 srv-21 rpb-3 pas-4 pmk-2 ima-3 his-48 citk-1 rcat-1 rpn-3 hsp-110 bet-2 srh-246 swsn-1 Y8A9A.2 jtr-1 Y77E11A.7 C06E1.1 M57.2
M57.1 spin-4 rsp-3 rpl-5 col-38 unc-108 vha-15 pqn-59 cpsf-1 M03B6.4 srz-32 his-6 his-5 rab-18 par-2 kbp-4 lin-23 Y59A8B.24 gpap-1 eelo-2 scpr-1 E01B7.2 C06H5.8 Y41E3.13 Y39E4B.6
H35N09.2 H35N09.1 C25H3.7 rpl-13 cup-14 ndub-8 ins-39 ceh-39 T26C11.9 C39B5.2 hrpu-1 crt-1 pcf-11 eef-2 clsp-1 bag-1 snt-5 ZC506.1 Y1A5A.1 C36E8.6 rps-10 nsf-1 adr-1 Y105C5A.1272 Y105C5A.1268
tmem-39 set-26 rsp-6 tsr-2 C33H5.13 rab-7 mex-1 W03C9.5 vps-60 ssl-1 lst-4 hut-1 ccar-1 F41E6.15 vig-1 drap-1 cls-2 aagr-3 R107.5 hel-1 C26D10.4 tmem-107 rps-26 rab-5 nmat-2
eor-1 vha-8 imp-2 enpl-1 C17H12.2 cye-1 Y69H2.7 pabp-2 marc-3 vps-72 C17E4.11 pck-2 rbm-39 mrps-7 atg-3 Y57G11C.3 rpl-6 prp-19 emb-1 K10D2.5 daf-31 K07H8.2 nucl-1 Y43F8B.2 unc-40
rpn-9 npp-7 chd-7 Y57G11C.22 T06D8.9 scm-1 F36A2.7 sdz-19 his-64 his-63 rpsa-1 rbg-3 elb-1 Y41C4A.9 Y41C4A.11 B0393.8 rpl-35A farl-11 zip-2 scpl-3 rpl-31 sac-2 rsp-2 rsp-1 fau-1
rpl-39 his-18 his-17 frpr-13 C26F1.3 egl-30 C53H9.4 crn-1 ears-2 uncp-18 nol-10 cec-5 pqn-20 rplp-2.1 etfm-1 tba-1 cox-5B sup-36 nos-3 Y87G2A.18 Y87G2A.1 Y53C12B.1 F28C10.3 dsh-2 asp-19
fbxl-2 tim-1 Y75B8A.23 mdt-26 ift-43 fut-3 skp-1 fbxb-58 asb-2 str-52 srbc-20 siah-1 F40E3.3 lig-1 C29A12.1 hsp-60 Y22D7AL.10 trap-3 sec-61.B hmg-11 clec-140 T05A7.6 K08F11.1 sor-3 K07C5.3
K07C5.13 chup-1 cka-2 R05F9.9 F15A4.2 C49C3.15 B0205.9 F21C10.10 his-60 his-59 his-56 his-55 his-46 his-45 dpy-23 B0035.21 H37A05.4 C17E4.20 his-44 his-43 his-16 his-15 his-12 his-11 pix-1
spr-4 lin-59 mrps-28 tbc-14 pqn-21 ZK1098.3 Y47H10A.4 rps-24 pqn-53 his-37 cey-1 T07A9.14 C50F4.6 T13G4.4 tif-1A vps-32.1 icd-1 C56C10.7 his-54 his-53 his-52 his-51 his-22 his-21 his-20
his-19 xnd-1 taf-6.2 sti-1 pfd-1 madf-11 Y37E11AL.3 F01G4.6 wdr-37 rbc-2 agt-2 Y71A12B.12 ndua-8 Y54F10AM.15 M02D8.3 F09E5.3 rnp-1 pbrm-1 fzr-1 dpy-30 Y43F4B.10 T28F4.4 nrde-3 syf-2 rps-27
cmtr-1 K04G7.1 picd-1 hsp-12.3 eef-1G ctf-4 F38E11.9 ncs-2 ubq-1 rps-3 rpl-28 mrpl-49 mcrs-1 atp-1 zfyv-19 sna-3 mdt-19 ins-34 apb-1 sms-2 cap-1 arr-1 K07B1.7 D2024.5 D2024.4
sel-12 B0212.3 mdt-27 mbk-1 ftt-2 Y18D10A.4 his-62 his-61 zen-4 wrt-5 pcn-1 lsm-6 sec-15 rps-15 glr-6 gex-3 coa-5 car-1 F36A2.9 C28G1.2 sucl-1 nfya-1 lsd-1 fubl-2 Y54E5A.5
B0524.5 B0524.2 erd-2.2 dpff-1 aly-1 thoc-7 rpl-29 pfs-2 agl-1 B0513.4 sym-4 rpl-4 igdb-2 B0041.8 ung-1 rpl-10a atx-2 Y71F9AL.9 Y56A3A.31 ecps-1 spcs-2 mrg-1 sri-5 rsr-1 ppm-1.A
klp-11 fbxa-42 dnj-11 Y54F10BM.6 F38A5.2 F27C1.4 F20C5.11 sup-35 Y48A6C.4 sec-16A.2 nurf-1 trap-2 ile-2 eif-3.C tag-325 nola-3 pqn-39 epg-9 dpy-22 vha-1 sqv-3 mcm-7 hpo-18 figl-1 fat-3
cnnm-2 ZK688.7 W05H9.4 R04E5.9 bltp-3B rab-19 Y62E10A.23 Y62E10A.20 D1046.16 unc-76 tag-340 ntl-11 nhl-2 mdt-1.2 nrde-2 atad-3 orc-5 cyb-1 npp-14 cel-1 rpn-12 rad-23 prcc-1 pdi-6 dyf-2
daf-3 cul-2 C39E9.12 tra-4 lgg-2 hst-2 his-4 his-3 C34C12.8 ugt-24 C49A9.6 rpl-30 pqbp-1.1 pab-1 Y39G8B.2 F48F7.6 C04A11.5 R06C1.4 dnj-13 F54D5.9 ttc-7 isw-1 eif-3.B ddp-1 Y53G8AM.8
mtm-3 T10B5.3 mel-26 dcp-66 T27A8.7 srlf-24 rgs-8.2 gei-4 fust-1 coh-1 nol-56 ogt-1 cpi-2 R01B10.3 C01G6.3 uggt-1 tre-1 rsl-24D1 dad-1 tcer-1 rpl-38 mog-3 mca-1 hat-1 ZK1127.5
ZC262.7 M03C11.3 eif-2Bgamma rps-21 dao-5 trx-1 fbxa-83 ceh-40 ndab-2 F17A2.13 B0228.6 B0228.1 unc-33 clec-47 Y39G10AR.11 rgs-8.1 trp-2 tbc-10 vwa-8 tag-52 skr-7 skr-14 sco-1 nhr-47 grk-1
dnj-19 cct-8 glel-1 pifk-1A Y55F3AR.2 F19C6.2 F11C1.1 C31H5.4 C01F1.6 rml-4 B0353.1 rpa-2 lin-15B npp-18 vps-25 srpa-68 srh-16 arf-1 fdx-2 Y73F8A.26 ahsa-1 C01G10.7 zoo-1 rae-1 mrck-1
rpl-21 Y46G5A.8 Y46G5A.7 Y41E3.1 C14B9.10 snx-13 snr-1 set-4 rpl-7 rab-11.1 F54D5.5 czw-1 F20D12.12 mdf-2 nduv-3 lsy-13 gtsf-1 nra-3 utx-1 pbs-1 cpf-2 K08D12.3 glit-1 dnj-14 F13H8.2
B0281.5 pdhk-2 nucb-1 mfsd-13.1 imb-1 cdc-6 atp-3 acin-1 F27C1.2 vha-12 rpl-9 lpd-7 mrpl-40 hrpu-2 attf-3 F54C4.4 smg-8 ltd-1 K04B12.2 knl-2 act-2 act-1 F13E6.1 vps-37 vps-51
rbm-12 lin-35 lam-1 Y106G6D.5 W03F8.4 F44E7.4 rbg-1 plp-2 gmn-1 Y75B8A.19 Y75B8A.18 rps-4 cash-1 Y43B11AR.3 T10E9.8 T10E9.2 E03H4.8 phdh-1 eif-3.J Y53C12A.6 snpn-1 T28C6.5 T28C6.3 C02B10.4 mrpl-15
cyn-4 copz-1 tag-342 sec-61.A rps-18 rps-17 his-2 his-1 ubr-4 ssb-1 F11C1.7 tiar-1 mif-3 F13G3.10 lelo-4 C18A3.10 txdc-9 snfc-5 rnp-4 popl-1 pafo-1 mrps-17 let-630 lem-4 lem-3
kle-2 hcp-6 daf-18 garr-1 Y55F3BR.11 dnbp-1 T25E12.6 R07E5.17 K07A1.17 K02E2.11 C55A6.7 C29E4.12 C09F9.1 sdz-14 kin-19 hil-3 fbxb-41 rpl-36A nuo-1 nbs-1 msp-78 kup-1 pold-1 C09H10.4 sdc-2
lsy-12 let-526 epg-7 egl-27 cdk-5 M02E1.1 zip-4 plrg-1 nol-58 seip-1 ufd-2 tbb-1 rib-2 fbxb-63 fbxb-61 cya-1 cdk-7 snx-1 smr-1 rpl-34 ppm-1.H npp-1 lin-9 T04F8.2 R10E4.9
R10E4.11 F54D8.6 F17E5.2 F02C12.3 C35E7.5 C05D9.7 lin-66 H05C05.2 sqd-1 ceh-86 B0272.3 atg-16.2 C16H3.3 Y24D9A.7 sur-2 hinf-1 F09C8.2 wip-1 rplp-1 phb-1 larp-1 rpl-27A mtm-9 hyls-1 hpo-9
T22B7.4 C18B12.4 tram-1 isp-1 islo-1 K02B12.2 C24F3.2 rps-11 mps-2 vps-39 his-72 Y75B8A.33 W02D3.4 W02D3.13 lgg-1 hmgs-1 ceh-20 F25B4.4 skr-21 dhhc-10 csn-2 cgh-1 ZK1053.4 C07H6.9 sap-140
uev-1 snr-3 rsp-5 nhr-1 his-9 his-26 his-25 his-14 his-13 his-10 cyc-1 F39B2.3 sdz-4 ain-2 ubc-25 sop-2 nbet-1 hcp-1 gpb-2 Y73F8A.5 Y71F9AL.6 Y59E9AL.36 phm-2 syd-2 ran-1
hmg-1.2 Y23H5B.3 dkc-1 mec-6 fbxb-105 cTel55X.1 wve-1 ceh-93 cct-6 alh-9 R04A9.9 ska-1 let-70 klc-1 atg-7 Y106G6H.16 sydn-1 crls-1 bra-2 R04F11.5 R04F11.2 F23H11.5 unc-119 pola-1 mau-2
fkb-2 cct-7 Y47D3A.1 T10B5.4 vps-22 unc-37 srt-63 spc-1 san-1 rpl-14 rnh-2 pgap-1 ima-1 fkb-6 dvc-1 cox-4 ZC328.5 T28A11.22 F31D4.2 C52A10.3 C27F2.9 B0238.15 rps-27A rpl-13A nlp-4
